Organism: Caenorhabditis elegans
Source: Alliance of Genome Resources disease annotations
Evidence codes: IEA electronic annotation

Associated genes (1):
- prx-12 (Peroxisome assembly protein 12): implicated via orthology, IEA based on PEX12 (Hsa)

Disease: peroxisome biogenesis disorder 3B
A peroxisome biogenesis disorder that has material basis in homozygous or compound heterozygous mutation in the PEX12 gene on chromosome 17.
Identifier: DOID:0081241
Synonyms: PDB3B; Peroxisomal Biogenesis Disorder 3B; PEROXISOME BIOGENESIS DISORDER TYPE 3B
Parent terms: is a autosomal recessive disease; is a peroxisomal biogenesis disorder
